pkcepsilon
Homo sapiens, Harmonizome dataset Phosphosite Textmining Biological Term Annotations

Set type: biological term
Association: protein-biological term associations by occurrence of biological term in abstracts of publications describing phosphosite on protein
Measurement: association by text-mining

Genes (61):
- ADAM17 (ADAM metallopeptidase domain 17)
- AKT1 (AKT serine/threonine kinase 1)
- ATF2 (activating transcription factor 2)
- BAD (BCL2 associated agonist of cell death)
- CAMK2A (calcium/calmodulin dependent protein kinase II alpha)
- CORO1B (coronin 1B)
- CREB1 (cAMP responsive element binding protein 1)
- EGFR (epidermal growth factor receptor)
- FGFR1 (fibroblast growth factor receptor 1)
- FGFR2 (fibroblast growth factor receptor 2)
- FXYD1 (FXYD domain containing ion transport regulator 1)
- GABRG2 (gamma-aminobutyric acid type A receptor subunit gamma2)
- GAP43 (growth associated protein 43)
- GJA1 (gap junction protein alpha 1)
- GNAI2 (G protein subunit alpha i2)
- GRIN2B (glutamate ionotropic receptor NMDA type subunit 2B)
- GSK3A (glycogen synthase kinase 3 alpha)
- GSK3B (glycogen synthase kinase 3 beta)
- IKBKB (inhibitor of nuclear factor kappa B kinase subunit beta)
- ITGB1 (integrin subunit beta 1)
- KIDINS220 (kinase D interacting substrate 220)
- KRT8 (keratin 8)
- MAPK1 (mitogen-activated protein kinase 1)
- MAPK3 (mitogen-activated protein kinase 3)
- MYBPC3 (myosin binding protein C3)
- MYC (MYC proto-oncogene, bHLH transcription factor)
- MYL7 (myosin light chain 7)
- NDRG2 (NDRG family member 2)
- NRIP1 (nuclear receptor interacting protein 1)
- NSF (N-ethylmaleimide sensitive factor, vesicle fusing ATPase)
- OPRM1 (opioid receptor mu 1)
- PDGFRB (platelet derived growth factor receptor beta)
- PDPK1 (3-phosphoinositide dependent protein kinase 1)
- PLCG1 (phospholipase C gamma 1)
- PLN (phospholamban)
- PRKCA (protein kinase C alpha)
- PRKCB (protein kinase C beta)
- PRKCD (protein kinase C delta)
- PRKCE (protein kinase C epsilon)
- PRKCZ (protein kinase C zeta)
- PRKD1 (protein kinase D1)
- PRKDC (protein kinase, DNA-activated, catalytic subunit)
- PTK2B (protein tyrosine kinase 2 beta)
- RAB11A (RAB11A, member RAS oncogene family)
- RBCK1 (RANBP2-type and C3HC4-type zinc finger containing 1)
- RPS6KA1 (ribosomal protein S6 kinase A1)
- RPS6KB1 (ribosomal protein S6 kinase B1)
- RYR2 (ryanodine receptor 2)
- SCN10A (sodium voltage-gated channel alpha subunit 10)
- SLC24A2 (solute carrier family 24 member 2)
- SLC4A3 (solute carrier family 4 member 3)
- SRC (SRC proto-oncogene, non-receptor tyrosine kinase)
- STAT1 (signal transducer and activator of transcription 1)
- STAT3 (signal transducer and activator of transcription 3)
- TICAM2 (TIR domain containing adaptor molecule 2)
- TJP1 (tight junction protein 1)
- TJP2 (tight junction protein 2)
- TNNI3 (troponin I3, cardiac type)
- TRPV1 (transient receptor potential cation channel subfamily V member 1)
- UGT1A10 (UDP glucuronosyltransferase family 1 member A10)
- UGT1A7 (UDP glucuronosyltransferase family 1 member A7)
